Organism: Bos taurus
Source: Gene Ontology annotations
Aspect: biological process
Evidence codes: IDA direct assay; IEA electronic annotation; ISS sequence or structural similarity

Genes annotated directly (6):
- CD36 (CD36 molecule (CD36 blood group)): involved in, ISS
- FOXO3 (forkhead box O3): involved in, IEA
- INS (insulin): involved in, IEA
- ILDR1 (immunoglobulin like domain containing receptor 1): involved in, IEA
- FOXO1 (forkhead box O1): involved in, ISS
- SCD (stearoyl-CoA desaturase): involved in, IDA (occurs in subcutaneous adipose tissue; occurs in longissimus muscle) PMID:20597504

Further genes annotated to more specific terms (9):
- DGAT2 (diacylglycerol O-acyltransferase 2)
- LDLR (low density lipoprotein receptor)
- KCNK10 (potassium two pore domain channel subfamily K member 10)
- KCNK4 (potassium two pore domain channel subfamily K member 4)
- UCP1 (uncoupling protein 1)
- ZC3H12A (zinc finger CCCH-type containing 12A)
- OR51E2 (olfactory receptor family 51 subfamily E member 2)
- PID1 (phosphotyrosine interaction domain containing 1)
- NR1H4 (nuclear receptor subfamily 1 group H member 4)

GO term: response to fatty acid
Any process that results in a change in state or activity of a cell or an organism (in terms of movement, secretion, enzyme production, gene expression, etc.) as a result of a fatty acid stimulus.
Identifier: GO:0070542
Parent terms: is a response to lipid; is a response to oxygen-containing compound
Child terms with annotated genes: response to oleic acid (1); response to linoleic acid (1); cellular response to fatty acid (9); response to butyrate (1); response to arachidonate (2); response to ionomycin (1)
